Placental Labyrinth Hypoplasia MP:0001715
Mus musculus, Enrichr library MGI Mammalian Phenotype Level 4 2024

Set type: genes associated with a phenotype
Resource: http://www.informatics.jax.org/

Genes (18):
Dlk1 Ddx11 Egfr Zfp36l1 Usp22 Ccnc Pparg Paxip1 Elavl1 Hoxa13 Myc Cdh1 Fzr1 Pcgf6 Ago2 Ttpa Gab1 Csf2
